Organism: Homo sapiens
Source: miEAA, miRPathDB GO Biological process mature

microRNAs (1):
hsa-miR-27a-3p

microRNA set: nephric duct formation
